# Male Pseudohermaphroditism

Organism: Homo sapiens
Source: Enrichr library DisGeNET
Set type: genes associated with a disease
Resource: https://www.disgenet.org

Genes (30):
AKR1C2 AMH AMHR2 AR ATRX CBX2 CD44 CHST3 CYB5A CYP11A1 CYP17A1 DHH DMRT1 HHAT HSD11B1L HSD17B13 HSD17B3 HSD17B7 HSD3B2 LGR6 LHCGR MAP3K1 NR0B1 NR5A1 POR
SOX9 SPATA7 SRD5A2 SRY WT1
